Organism: Mus musculus
Source: Gene Ontology annotations (part 1 of 2)
Aspect: cellular component
Evidence codes: EXP inferred from experiment; HDA high-throughput direct assay; IBA biological aspect of ancestor; IDA direct assay; IEA electronic annotation; IMP mutant phenotype; ISA sequence alignment; ISO sequence orthology; ISS sequence or structural similarity; NAS non-traceable author statement; TAS traceable author statement

Genes annotated directly (391):
- Ndufs6 (NADH:ubiquinone oxidoreductase core subunit S6): is active in, IDA PMID:38575788; IBA | located in, IEA; ISO
- Chchd3: located in, HDA PMID:12865426; IDA PMID:21081504; IEA
- Cox4i1 (cytochrome c oxidase subunit 4I1): is active in, IDA PMID:34616041; IDA PMID:38575788; IBA | located in, HDA PMID:12865426; IDA PMID:12910269; IDA PMID:20959514; EXP PMID:37195149; 2 more
- Ccdc51 (coiled-coil domain containing 51): located in, IDA PMID:31435016; IDA PMID:3145016; IEA; ISO
- Slc6a6: is active in, ISS; IEA; ISO | located in, IEA
- Glud1: located in, HDA PMID:12865426
- Cox7a2: is active in, IDA PMID:38575788 | located in, HDA PMID:12865426; IEA; ISO
- Mrpl21: located in, NAS PMID:27023846
- Cox15 (cytochrome c oxidase assembly protein 15): is active in, IBA | located in, HDA PMID:12865426; ISS; IEA; ISO
- Ndufb1: is active in, IDA PMID:38575788 | located in, IEA; ISO
- Tst (thiosulfate sulfurtransferase, mitochondrial): located in, HDA PMID:12865426
- Mrpl22: located in, NAS PMID:27023846
- Apool: located in, HDA PMID:12865426; IEA; ISO
- Ndufv3: is active in, IDA PMID:38575788 | located in, IEA; ISO
- Hadha: is active in, ISO | located in, HDA PMID:12865426; ISS; IEA; ISO
- Atp5pf: located in, HDA PMID:12865426; IEA
- Ndufs1: is active in, IDA PMID:38575788; IBA | located in, ISS; IEA; ISO
- Mrps22: located in, NAS PMID:27023846
- Mrpl10 (mitochondrial ribosomal protein L10): located in, NAS PMID:27023846; IEA
- Ucp3: is active in, IBA | located in, IDA PMID:26915802; IEA
- Gcat: located in, HDA PMID:12865426
- Mrpl4: located in, NAS PMID:27023846; IEA
- Sqor (sulfide quinone oxidoreductase): located in, HDA PMID:12865426
- Etfdh: is active in, IBA | located in, HDA PMID:12865426; IEA; ISO
- Slc22a14: is active in, IDA PMID:33882315; IEA; ISO | located in, IEA
- Cyb5b (cytochrome b5 type B): located in, HDA PMID:12865426
- Mtch2: located in, HDA PMID:12865426
- Slc30a2: located in, IDA PMID:21289295; IEA; ISO
- Mrps21: located in, HDA PMID:12865426; NAS PMID:27023846
- Sirt3: part of, IDA PMID:18054327
- Atp5f1e: is active in, IBA | located in, HDA PMID:12865426; IEA; ISO
- Clpx: located in, HDA PMID:12865426
- Mrpl18: located in, NAS PMID:27023846; IEA
- Mrps18a (mitochondrial ribosomal protein S18A): located in, NAS PMID:27023846; IEA
- Chdh: is active in, IBA | located in, HDA PMID:12865426; IEA; ISO
- Timm44: located in, HDA PMID:12865426; EXP PMID:9419343; IEA; ISO
- Hsd3b3 (hydroxy-delta-5-steroid dehydrogenase, 3 beta- and steroid delta-isomerase 3): located in, HDA PMID:12865426; ISO
- Ndufs2: is active in, IDA PMID:38575788; IBA | located in, ISS; IEA; ISO
- Sfxn1: is active in, IBA | located in, HDA PMID:12865426; ISS; IEA; ISO
- Dusp18: located in, IEA; ISO; ISS PMID:18385140
- Slc3a1: located in, HDA PMID:12865426
- Mpc1 (mitochondrial pyruvate carrier 1): is active in, IDA PMID:22628554; IBA | located in, HDA PMID:12865426; IEA; ISO
- Kcnk9: located in, IDA PMID:28630209; IEA
- Shmt2 (serine hydroxymethyltransferase 2 (mitochondrial)): located in, HDA PMID:12865426; ISS; IEA; ISO
- Bdh1: is active in, IBA | located in, HDA PMID:12865426; ISS; IEA; ISO
- Uqcrc1: is active in, IDA PMID:34616041; IDA PMID:38575788 | located in, HDA PMID:12865426; IEA; ISO
- Gstk1 (glutathione S-transferase kappa 1): located in, HDA PMID:12865426
- Mrps7: located in, NAS PMID:27023846; IEA
- Uqcc5: is active in, ISS; ISO | located in, IDA PMID:35977508; IEA
- Mrpl1: located in, NAS PMID:27023846; IEA
- Fech: located in, TAS PMID:12149233; IDA PMID:27599036; IEA
- Atpaf2 (ATP synthase mitochondrial F1 complex assembly factor 2): is active in, ISS; IEA; ISO | located in, ISS; IEA
- mt-Cytb: is active in, IDA PMID:38575788 | located in, EXP PMID:34616041; IDA PMID:6326133; IEA; ISO
- Flvcr1: located in, IEA | is active in, IDA PMID:23187127
- Ucp1: is active in, IBA; IEA; ISO | located in, IDA PMID:23063128; TAS; IEA
- Endog (endonuclease G): is active in, IBA
- Coq3: is active in, ISO | located in, IEA; ISO
- Slc25a29 (solute carrier family 25 (mitochondrial carrier, palmitoylcarnitine transporter), member 29): located in, EXP PMID:12882971; EXP PMID:19287344; IEA; ISO
- Ndufb7: is active in, IDA PMID:38575788 | located in, HDA PMID:12865426; IEA; ISO
- Hmgcl: located in, HDA PMID:12865426
- Mrps26: located in, NAS PMID:27023846
- Pink1: located in, IDA PMID:24652937; IEA; ISO
- Abcd3: located in, HDA PMID:12865426
- Atp5mc1: located in, HDA PMID:12865426
- Dusp21: located in, IEA; ISS PMID:18385140
- Mrps23: located in, NAS PMID:27023846
- Higd1a (HIG1 domain family, member 1A): located in, IDA PMID:16815968; IEA
- Apex2: located in, IDA PMID:12573260
- Mtx1: located in, HDA PMID:12865426
- Cyc1: is active in, IDA PMID:34616041; IDA PMID:38575788 | located in, HDA PMID:12865426; IEA; ISO
- Mrpl42: located in, NAS PMID:27023846
- Got2: located in, HDA PMID:12865426; ISO
- Dnajc11 (DnaJ heat shock protein family (Hsp40) member C11): located in, HDA PMID:12865426
- Cox7b: is active in, IDA PMID:34616041; IDA PMID:38575788 | located in, IEA; ISO
- Ociad2: is active in, IBA | located in, HDA PMID:12865426; ISS; IEA; ISO
- Slc25a38: located in, IDA PMID:23115192; IEA
- Slc25a31: is active in, IBA | located in, HDA PMID:12865426; IEA; ISS; ISO
- Tmem256: located in, HDA PMID:12865426
- Pam16: located in, HDA PMID:12865426; ISS; IEA
- Abcb8 (ATP-binding cassette, sub-family B member 8): located in, IDA PMID:3145016; ISS; IEA; ISO
- Vdac3: located in, HDA PMID:12865426
- Cpt1a: located in, HDA PMID:12865426
- Tufm: located in, HDA PMID:12865426
- Atp5f1d: located in, HDA PMID:12865426; IEA; ISO
- Uqcc2: located in, IDA PMID:22363741; IEA
- Acot9: located in, IDA PMID:32498134; IEA
- Tomm22: located in, HDA PMID:12865426
- Maob: located in, HDA PMID:12865426
- mt-Nd6: is active in, IDA PMID:38575788 | located in, ISS; IEA; ISO
- Sfxn4: is active in, IBA | located in, ISS; IEA
- Dap3: located in, NAS PMID:27023846
- Mrpl32: located in, NAS PMID:27023846
- Hadhb: located in, HDA PMID:12865426; ISS; IEA; ISO
- Nat8f1: located in, HDA PMID:12865426
- Mrpl33: located in, NAS PMID:27023846
- Mrps9: located in, NAS PMID:27023846; IEA
- Rhot2 (ras homolog family member T2): located in, HDA PMID:12865426
- Mrpl12 (mitochondrial ribosomal protein L12): located in, NAS PMID:27023846; IEA
- Slc25a42: is active in, IEA; ISO; ISO PMID:19429682 | located in, HDA PMID:12865426; IEA; ISS
- Mgst1: located in, HDA PMID:12865426
- mt-Nd4: is active in, IDA PMID:38575788 | located in, ISS; IEA; ISO
- Mrpl2: located in, NAS PMID:27023846; IEA
- L2hgdh (L-2-hydroxyglutarate dehydrogenase): is active in, IDA PMID:27510037
- Mims2: is active in, IDA (part of erythroid lineage cell) PMID:30366982; IBA | located in, IEA
- Ndufb10: is active in, IDA PMID:38575788 | located in, HDA PMID:12865426; IEA; ISO
- Sdhd: located in, NAS PMID:30030361; ISS; IEA; ISO
- Acat1: located in, HDA PMID:12865426
- Afg3l2: is active in, IEA; ISO | located in, HDA PMID:12865426; IDA PMID:19656850; EXP PMID:24856930; IEA; 1 more
- Ptcd3: located in, NAS PMID:27023846
- Hsd3b4: located in, HDA PMID:12865426; ISO
- Kmo: located in, HDA PMID:12865426
- Yme1l1 (YME1-like 1 (S. cerevisiae)): is active in, IBA; ISO | located in, ISS; IEA; ISO
- Vdac2: located in, HDA PMID:12865426
- Pcx (pyruvate carboxylase): located in, HDA PMID:12865426
- Ugt1a6a (UDP glucuronosyltransferase 1 family, polypeptide A6A): located in, HDA PMID:12865426
- Mrpl54: located in, NAS PMID:27023846
- Mrps15: located in, NAS PMID:27023846
- Slc25a13: is active in, IMP PMID:14701727; IBA | located in, HDA PMID:12865426; TAS PMID:14701727; ISS; IEA; 1 more
- Mrpl55: located in, NAS PMID:27023846
- Mrpl17: located in, HDA PMID:12865426; NAS PMID:27023846
- Slc25a32: is active in, ISO PMID:10978331 | located in, ISS; IEA; ISO
- Slc25a3: is active in, IBA | located in, HDA PMID:12865426; ISS; IEA; ISO
- Prodh2: located in, HDA PMID:12865426
- Noa1: is active in, IBA | located in, IDA PMID:16380119; IEA
- Mrpl49: located in, NAS PMID:27023846
- Slc25a18: is active in, IBA | located in, HDA PMID:12865426; IDA PMID:12865426; IEA; ISO
- Mrpl20: located in, NAS PMID:27023846
- Mrps11: located in, NAS PMID:27023846; IEA
- Cox6c: is active in, IDA PMID:34616041; IDA PMID:38575788; IBA | located in, HDA PMID:12865426; IEA; ISO
- Uqcr11: is active in, IDA PMID:34616041; IDA PMID:38575788; IBA | located in, HDA PMID:12865426; IEA; ISO
- Idh2: located in, HDA PMID:12865426
- Cyp11b2: is active in, IBA | located in, ISS; IEA
- Mrpl41: located in, NAS PMID:27023846
- Mrpl48 (mitochondrial ribosomal protein L48): located in, NAS PMID:27023846; IEA
- Mcub: is active in, ISO | located in, EXP PMID:23900286; ISS; IEA; ISO
- Ugt2b5: located in, HDA PMID:12865426
- Sdha: located in, HDA PMID:12865426; NAS PMID:30030361; ISS; IEA; 1 more
- Srgap2: located in, HDA PMID:12865426
- Abca8b: located in, HDA PMID:12865426
- Ndufa6: is active in, IDA PMID:38575788 | located in, IEA; ISO
- Dnajc19: located in, EXP PMID:24856930; IEA
- Mrpl13: located in, NAS PMID:27023846
- Slc25a30: is active in, IBA | located in, EXP PMID:15809292; IEA
- Mrpl43: located in, NAS PMID:27023846; IEA
- Mrps6: located in, NAS PMID:27023846; IEA
- Mrpl46 (mitochondrial ribosomal protein L46): located in, NAS PMID:27023846
- Mcu: is active in, ISO | located in, EXP PMID:23900286; ISS; IEA; ISO
- Hadh: located in, HDA PMID:12865426
- Slc25a51: is active in, IMP PMID:32906142; ISS; ISO | located in, ISS; IEA
- Mrpl40: located in, NAS PMID:27023846
- Uqcrfs1 (ubiquinol-cytochrome c reductase, Rieske iron-sulfur polypeptide 1): is active in, IDA PMID:34616041; IDA PMID:38575788 | located in, HDA PMID:12865426; IEA; ISO
- Pdk4: located in, HDA PMID:12865426
- Slc25a41: located in, EXP PMID:18928449; IEA
- Ppox: is active in, IBA | located in, IDA PMID:3346226; IEA; ISO
- Alas2: is active in, ISO | located in, ISS; IEA; ISO
- Ndufa10: is active in, IDA PMID:38575788 | located in, IEA; ISO
- Ak2: located in, HDA PMID:12865426
- Tmem11 (transmembrane protein 11): is active in, IBA | located in, IEA; ISS; ISO
- Ndufs8: is active in, IDA PMID:38575788 | located in, IEA; ISO
- Immp2l: located in, IEA; ISA PMID:11254443
- Coq6: is active in, ISO | located in, IEA; ISO
- Cox4i2: is active in, IBA | located in, ISS; IEA
- Gadd45gip1: located in, NAS PMID:27023846
- Mrps14: located in, NAS PMID:27023846
- Uqcrb: is active in, IDA PMID:34616041; IDA PMID:38575788 | located in, HDA PMID:12865426; IEA; ISO
- Ndufa9: is active in, IDA PMID:38575788 | located in, HDA PMID:12865426; IEA; ISO
- Coq7: is active in, IBA | located in, EXP PMID:11511092; IEA; ISO
- Mrpl36: located in, NAS PMID:27023846
- Oma1: is active in, IBA | located in, IDA PMID:24550258; TAS; IEA; ISO
- Mrps25: located in, NAS PMID:27023846; IEA
- Dhrs1: located in, HDA PMID:12865426
- Nipsnap1: located in, HDA PMID:12865426
- Mrps2: located in, NAS PMID:27023846; IEA
- Mtarc1: located in, HDA PMID:12865426
- Rcc1l: is active in, IBA | located in, IDA PMID:28746876; IEA; ISO
- Cox7a2l: is active in, ISO | located in, ISS; IEA
- Slc25a28: located in, TAS; ISS; IEA
- Mrpl27: located in, NAS PMID:27023846; IEA
- Ndufa7 (NADH:ubiquinone oxidoreductase subunit A7): is active in, IDA PMID:38575788; IBA | located in, IEA; ISO
- Atpaf1: located in, IDA PMID:34375736; IEA
- Ndufa2: is active in, IDA PMID:38575788 | located in, IEA; ISO
- Pisd: located in, EXP PMID:6862014; ISS; IEA; ISO
- Mrpl28: located in, NAS PMID:27023846
- Mgarp (mitochondria localized glutamic acid rich protein): located in, IDA PMID:31202457; IEA
- Slc25a11: is active in, IMP PMID:35507647; IBA; ISO PMID:4687397 | located in, HDA PMID:12865426; IEA
- Sfxn2: is active in, IBA | located in, HDA PMID:12865426; ISS; IEA; ISO
- Mrpl50: located in, NAS PMID:27023846
- Lrrk2: located in, IDA PMID:17120249
- Gcdh (glutaryl-Coenzyme A dehydrogenase): located in, HDA PMID:12865426
- Ptpmt1: is active in, IDA PMID:16039589 | located in, TAS; IEA; ISO
- Ndufa13: is active in, IDA PMID:38575788 | located in, HDA (part of liver) PMID:12865426; HDA (part of brain) PMID:12865426; HDA (part of metanephros) PMID:12865426; IEA; 1 more
- Ndufb8: is active in, IDA PMID:38575788 | located in, HDA PMID:12865426; IEA; ISO
- Slc25a4: is active in, IBA | located in, HDA PMID:12865426; IEA; ISO; ISS PMID:18385140
- Parl: is active in, IBA; ISO | located in, IMP PMID:16839884; IEA; ISO
- Mrps34: located in, NAS PMID:27023846
- Timm17b: located in, HDA PMID:12865426; IEA; ISO
- Slc25a47: located in, IDA PMID:36804859; IEA; ISO
- Sirt5: part of, IDA PMID:18054327
- Sdhc: located in, NAS PMID:30030361; ISS; IEA; ISO
- Spg7: is active in, IEA; ISO | located in, IDA PMID:19656850; EXP PMID:22563492; IEA; ISO
- Ndufb2: is active in, IDA PMID:38575788 | located in, IEA; ISO
- Samm50 (SAMM50 sorting and assembly machinery component): located in, HDA PMID:12865426
- Cox6a2: is active in, IDA PMID:34616041; IDA PMID:38575788 | located in, IEA
- Mrpl52: located in, NAS PMID:27023846
- Hsd17b10: located in, HDA PMID:12865426
- Mrps10: located in, NAS PMID:27023846
- Cyp11b1: is active in, IDA PMID:10671188
- mt-Nd2: is active in, IDA PMID:38575788 | located in, ISS; IEA; ISO
- Cyb5r3: located in, HDA PMID:12865426
- Aldh3a2: located in, HDA PMID:12865426
- Uqcr10: is active in, IDA PMID:34616041; IDA PMID:38575788 | located in, HDA PMID:12865426; IEA; ISO
- mt-Co3 (cytochrome c oxidase III, mitochondrial): is active in, IDA PMID:34616041; IDA PMID:38575788 | located in, IEA; ISO
- Ndufb4: is active in, IDA PMID:38575788 | located in, HDA PMID:12865426; IEA; ISO
- Hsd3b5: located in, HDA PMID:12865426; ISO
- Phb2: located in, IDA PMID:11302691; IDA PMID:20959514; EXP PMID:24856930; IEA; 1 more
- Letmd1: located in, IDA (part of brown adipocyte) PMID:36334589; IEA
- Src: located in, IDA PMID:12615910; IEA; ISO
- Mrpl16: located in, NAS PMID:27023846; IEA
- Mrps17: located in, NAS PMID:27023846; IEA
- Uqcrh: is active in, IDA PMID:34616041; IDA PMID:38575788 | located in, HDA PMID:12865426; IEA; ISO
- Mrps16 (mitochondrial ribosomal protein S16): located in, NAS PMID:27023846; IEA
- Mrpl35: located in, NAS PMID:27023846
- Mrps27: located in, NAS PMID:27023846; IEA
- Mrps12: located in, NAS PMID:27023846
- Abcb10 (ATP-binding cassette, sub-family B member 10): is active in, IBA | located in, IDA PMID:10835348; HDA PMID:12865426; IEA
- Ndufs5: is active in, IDA PMID:38575788; IBA | located in, IEA; ISO
- Otc: located in, HDA PMID:12865426; ISO; IEA
- Atp5mg: located in, HDA PMID:12865426; IEA
- Slc25a27: is active in, IBA | located in, IDA PMID:25237189; EXP PMID:25535394; IEA; ISO
- Mdh2: located in, HDA PMID:12865426
- Gpam: located in, HDA PMID:12865426
- Aifm1: located in, EXP PMID:30830864; IEA; ISO
- Mrpl58: located in, NAS PMID:27023846; IEA
- Ndufb3: is active in, IDA PMID:38575788 | located in, HDA PMID:12865426; IEA; ISO
- Mrpl30: located in, NAS PMID:27023846
- Atad3a: is active in, ISO | located in, HDA PMID:12865426; ISS; IEA; ISO
- Psen1: located in, ISO; IEA
- Opa1: is active in, ISO | located in, EXP PMID:11847212; HDA PMID:12865426; IMP PMID:16839884; EXP PMID:21081504; 3 more
- Acsl5: located in, HDA PMID:12865426
- Mccc1: located in, HDA PMID:12865426
- Dnajc15: located in, IDA (part of heart) PMID:23530063; IEA
- Mrpl11: located in, NAS PMID:27023846; IEA
- Chchd1: located in, NAS PMID:27023846
- Mrps35: located in, NAS PMID:27023846
- Letm1: located in, HDA PMID:12865426; IDA PMID:27669901; TAS; IEA; 1 more
- Ndufb6: is active in, IDA PMID:38575788 | located in, IEA; ISO
- mt-Nd1 (NADH dehydrogenase 1, mitochondrial): is active in, IDA PMID:38575788 | located in, ISS; IEA; ISO
- Atp5mk: located in, HDA PMID:12865426
- Mrpl3: located in, NAS PMID:27023846; IEA
- Ndufa12: is active in, IDA PMID:38575788 | located in, IEA; ISO

GO term: mitochondrial inner membrane
The inner, i.e. lumen-facing, lipid bilayer of the mitochondrial envelope. It is highly folded to form cristae.
Identifier: GO:0005743
Synonyms: inner mitochondrial membrane; inner mitochondrion membrane; mitochondrion inner membrane
Parent terms: is a organelle inner membrane; is a mitochondrial membrane
Child terms with annotated genes: mitochondrial crista (16); extrinsic component of mitochondrial inner membrane (11); mitochondrial crista junction (2); inner mitochondrial membrane protein complex (49); matrix side of mitochondrial inner membrane (7)
